Disease: Polyploidy
Species: Homo sapiens
Database: Rat Genome Database disease ontology annotations
Description: The chromosomal constitution of a cell containing multiples of the normal number of CHROMOSOMES; includes triploidy (symbol: 3N), tetraploidy (symbol: 4N), etc.
Identifier: DOID:9005779
Synonyms: Polyploid; Polyploid Cell; Polyploid Cells; Polyploidies; Polyploids
Parent terms: is a Chromosome Aberrations
Evidence codes: EXP inferred from experiment

Genes annotated directly (4):
- CHEK1 (checkpoint kinase 1): EXP from CTD PMID:25123929
- FZR1 (fizzy and cell division cycle 20 related 1): EXP from CTD PMID:25123929
- H2AX (H2A.X variant histone): EXP from CTD PMID:25123929
- TP53 (tumor protein p53): EXP from CTD PMID:25125259
